Organism: Caenorhabditis elegans
Source: WormEnrichr library GO Biological Process 2018
Set type: genes annotated to a Gene Ontology biological process

Genes (31):
B0252.1 cam-1 daf-2 egl-15 F09A5.2 F09G2.1 F11E6.8 F59F5.3 flor-1 kin-15 kin-16 kin-23 kin-30 kin-36 kin-9 let-23 lin-18 lin-52 old-1 old-2 R09D1.12 R09D1.13 scd-2 svh-2 vab-1
ver-1 ver-3 ver-4 W03A5.1 W04G5.10 Y50D4B.6

Gene list: negative regulation of signaling (GO:0023057)
